Organism: Sus scrofa
Source: Gene Ontology annotations
Aspect: cellular component
Evidence codes: IBA biological aspect of ancestor; IEA electronic annotation

Genes annotated directly (3):
- SMG6 (SMG6 nonsense mediated mRNA decay factor): part of, IBA
- SMG5 (SMG5 nonsense mediated mRNA decay factor): part of, IBA
- TEP1: part of, IBA; IEA

Genes annotated directly: part of, IEA (14):
- ACD
- DKC1 (dyskerin pseudouridine synthase 1)
- GAR1 (GAR1 ribonucleoprotein)
- GNL3L (G protein nucleolar 3 like)
- LOC100624586 (small nuclear ribonucleoprotein-associated protein B)
- LOC102165761 (heterogeneous nuclear ribonucleoprotein U)
- LSM11 (LSM11, U7 small nuclear RNA associated)
- NAT10 (N-acetyltransferase 10)
- NOP10 (NOP10 ribonucleoprotein)
- NVL (nuclear VCP like)
- PTGES3 (prostaglandin E synthase 3)
- SNRPE (small nuclear ribonucleoprotein polypeptide E)
- TERT
- WRAP53 (WD repeat containing antisense to TP53)

GO term: telomerase holoenzyme complex
Telomerase is a ribonucleoprotein enzyme complex, with a minimal catalytic core composed of a catalytic reverse transcriptase subunit and an RNA subunit that provides the template for telomeric DNA addition. In vivo, the holoenzyme complex often contains additional subunits.
Identifier: GO:0005697
Parent terms: is a nuclear protein-containing complex; is a catalytic complex; is a ribonucleoprotein complex
Child terms with annotated genes: telomerase catalytic core complex (1); box H/ACA telomerase RNP complex (3)
